Organism: Sus scrofa
Source: miEAA, miRBase Seed family mature

microRNAs (1):
ssc-miR-9788-3p

microRNA set: GAGGAGA
